Organism: Mus musculus
Source: Enrichr library MGI Mammalian Phenotype Level 4 2024
Set type: genes associated with a phenotype
Resource: http://www.informatics.jax.org/

Genes (13):
Abca5, Ank1, E2f3, F3, Gas2l3, Jup, Pdlim7, Ppp1r13l, Proc, Rhbdf1, Serpinc1, Spta1, Sptb

Gene set: Abnormal Cardiac Thrombosis MP:0020409
